GO term: response to food
Species: Homo sapiens
Database: Gene Ontology annotations
Description: Any process that results in a change in state or activity of a cell or an organism (in terms of movement, secretion, enzyme production, gene expression, etc.) as a result of a food stimulus; food is anything which, when taken into the body, serves to nourish or build up the tissues or to supply body heat.
Identifier: GO:0032094
Parent terms: is a response to nutrient levels; is a response to chemical
Child terms with annotated genes: cellular response to food (1)
Aspect: biological process
Evidence codes: IBA biological aspect of ancestor; IDA direct assay; IEA electronic annotation; ISS sequence or structural similarity

Genes annotated directly (3):
- BCL10 (BCL10 immune signaling adaptor): involved in, IDA (has input lambda-carrageenan; occurs in colon epithelial cell) PMID:17095757
- GAST (gastrin): involved in, IBA
- GHRH (growth hormone releasing hormone): involved in, ISS

Genes annotated directly: involved in, IEA (13):
OXT, CYP1A1, CARTPT, HSD11B2, NTSR1, G6PC1, MPO, PLEC, CPS1, SLC16A1, SREBF1, GHR, G6PD

Further genes annotated to more specific terms (1):
- TRPA1 (transient receptor potential cation channel subfamily A member 1)
